Relations of Homo sapiens NUPR1 in curated interaction databases, through Pathway Commons

NUPR1 interacts with ABCF1 (BioGRID) [PMID 32780723]; ABCG8 (IntAct/BioGRID) [PMID 21988832]; ACIN1 (BioGRID) [PMID 32780723]; ACLY (BioGRID) [PMID 32780723]; ACTB (BioGRID) [PMID 32780723]; ACTBL2 (BioGRID) [PMID 32780723]; ACTC1 (BioGRID) [PMID 32780723]; ACTG1 (BioGRID) [PMID 32780723]; ACTN1 (BioGRID) [PMID 32780723]; ACTN4 (BioGRID) [PMID 32780723]; ACTR2 (BioGRID) [PMID 32780723]; ACTR3 (BioGRID) [PMID 32780723]; ACTR3B (BioGRID) [PMID 32780723]; ADAR (BioGRID) [PMID 32780723]; AFAP1 (BioGRID) [PMID 32780723]; AHNAK (BioGRID) [PMID 32780723]; AIFM1 (BioGRID) [PMID 32780723]; ALDH18A1 (BioGRID) [PMID 32780723]; ALDH1A1 (IntAct/BioGRID) [PMID 21988832]; ALYREF (BioGRID) [PMID 32780723]; ANLN (BioGRID) [PMID 32780723]; AP2A1 (BioGRID) [PMID 32780723]; AP2A2 (BioGRID) [PMID 32780723]; AP2B1 (BioGRID) [PMID 32780723]; AP2M1 (BioGRID) [PMID 32780723].
NUPR1 interacts with AP2S1 (BioGRID) [PMID 32780723]; API5 (BioGRID) [PMID 32780723]; APOBEC3C (BioGRID) [PMID 32780723]; ARF3 (BioGRID) [PMID 32780723]; ARF6 (BioGRID) [PMID 32780723]; ARHGEF11 (BioGRID) [PMID 32780723]; ARL6IP4 (BioGRID) [PMID 32780723]; ARPC1A (BioGRID) [PMID 32780723]; ARPC1B (BioGRID) [PMID 32780723]; ARPC2 (BioGRID) [PMID 32780723]; ARPC3 (BioGRID) [PMID 32780723]; ARPC4 (BioGRID) [PMID 32780723]; ARPC5 (BioGRID) [PMID 32780723]; ARPC5L (BioGRID) [PMID 32780723]; ARRB2 (BioGRID) [PMID 32780723]; ATAD3A (BioGRID) [PMID 32780723]; ATF1 (BioGRID) [PMID 19650074, 32780723]; ATF2 (BIND) [PMID 15546613]; ATP6V1A (BioGRID) [PMID 32780723]; ATP6V1B2 (BioGRID) [PMID 32780723]; ATP6V1E1 (BioGRID) [PMID 32780723]; ATXN2L (BioGRID) [PMID 32780723]; AURKB (BioGRID) [PMID 32780723]; BAIAP2 (BioGRID) [PMID 32780723]; BANF1 (BioGRID) [PMID 32780723].
NUPR1 interacts with BAZ1A (BioGRID) [PMID 32780723]; BAZ1B (BioGRID) [PMID 32780723]; BCLAF1 (BioGRID) [PMID 32780723]; BRD2 (BioGRID) [PMID 32780723]; BRIX1 (BioGRID) [PMID 32780723]; BUB3 (BioGRID) [PMID 32780723]; BYSL (BioGRID) [PMID 32780723]; C1QBP (BioGRID) [PMID 32780723]; CAD (BioGRID) [PMID 32780723]; CALD1 (BioGRID) [PMID 32780723]; CALM1 (BioGRID) [PMID 32780723]; CALM2 (BioGRID) [PMID 32780723]; CALM3 (BioGRID) [PMID 32780723]; CAPN2 (IntAct) [PMID 32814053]; CAPRIN1 (BioGRID) [PMID 32780723]; CAPZA1 (BioGRID) [PMID 32780723]; CAPZA2 (BioGRID) [PMID 32780723]; CAPZB (BioGRID) [PMID 32780723]; CASK (BioGRID) [PMID 32780723]; CAV1 (BioGRID) [PMID 32780723]; CAV2 (BioGRID) [PMID 32780723]; CAVIN1 (BioGRID) [PMID 32780723]; CAVIN2 (BioGRID) [PMID 32780723]; CBX1 (BioGRID) [PMID 32780723]; CBX3 (BioGRID) [PMID 32780723].
NUPR1 interacts with CBX5 (BioGRID) [PMID 32780723]; CCDC50 (BioGRID) [PMID 32780723]; CCDC86 (BioGRID) [PMID 32780723]; CCNY (BioGRID) [PMID 32780723]; CD109 (BioGRID) [PMID 32780723]; CD44 (BioGRID) [PMID 32780723]; CD59 (BioGRID) [PMID 32780723]; CDC40 (BioGRID) [PMID 32780723]; CDC42 (BioGRID) [PMID 32780723]; CDC5L (BioGRID) [PMID 32780723]; CDC73 (BioGRID) [PMID 32780723]; CDK1 (BioGRID) [PMID 32780723]; CDK11A (BioGRID) [PMID 32780723]; CDK6 (BioGRID) [PMID 32780723]; CDK9 (BioGRID) [PMID 32780723]; CFAP100 (IntAct) [PMID 32814053]; CFAP20 (BioGRID) [PMID 32780723]; CFL2 (BioGRID) [PMID 32780723]; CGAS (BioGRID) [PMID 32780723]; CIT (BioGRID) [PMID 32780723]; CLIC1 (BioGRID) [PMID 32780723]; CLINT1 (BioGRID) [PMID 32780723]; CLTC (BioGRID) [PMID 32780723]; CNP (BioGRID) [PMID 32780723]; COLGALT1 (BioGRID) [PMID 32780723].
NUPR1 interacts with COPA (BioGRID) [PMID 32780723]; COPS5 (BioGRID) [PMID 16300740]; CORO1C (BioGRID) [PMID 32780723]; CPSF1 (BioGRID) [PMID 32780723]; CPSF3 (BioGRID) [PMID 32780723]; CRTAP (BioGRID) [PMID 32780723]; CSNK1A1 (BioGRID) [PMID 32780723]; CSNK1G1 (BioGRID) [PMID 32780723]; CSNK1G3 (BioGRID) [PMID 32780723]; CSNK2A1 (BioGRID) [PMID 32780723]; CSNK2A2 (BioGRID) [PMID 32780723]; CSNK2B (BioGRID) [PMID 32780723]; CSTF1 (BioGRID) [PMID 32780723]; CSTF2 (BioGRID) [PMID 32780723]; CSTF3 (BioGRID) [PMID 32780723]; CTBP1 (BioGRID) [PMID 32780723]; CTBP2 (BioGRID) [PMID 32780723]; CTDSPL2 (BioGRID) [PMID 32780723]; CTNNBL1 (BioGRID) [PMID 32780723]; CTNND1 (BioGRID) [PMID 32780723]; CTR9 (BioGRID) [PMID 32780723]; CTSA (BioGRID) [PMID 32780723]; CTTN (BioGRID) [PMID 32780723]; CWC22 (BioGRID) [PMID 32780723]; CWC27 (BioGRID) [PMID 32780723].
NUPR1 interacts with DAPK3 (BioGRID) [PMID 32780723]; DAZAP1 (BioGRID) [PMID 32780723]; DBN1 (BioGRID) [PMID 32780723]; DDB1 (BioGRID) [PMID 32780723]; DDX1 (BioGRID) [PMID 32780723]; DDX17 (BioGRID) [PMID 32780723]; DDX18 (BioGRID) [PMID 32780723]; DDX21 (BioGRID) [PMID 32780723]; DDX23 (BioGRID) [PMID 32780723]; DDX39A (BioGRID) [PMID 32780723]; DDX39B (BioGRID) [PMID 32780723]; DDX3X (BioGRID) [PMID 32780723]; DDX42 (BioGRID) [PMID 32780723]; DDX46 (BioGRID) [PMID 32780723]; DDX47 (BioGRID) [PMID 32780723]; DDX5 (BioGRID) [PMID 32780723]; DDX6 (BioGRID) [PMID 32780723]; DECR1 (BioGRID) [PMID 32780723]; DEK (BioGRID) [PMID 32780723]; DHX15 (BioGRID) [PMID 32780723]; DHX30 (BioGRID) [PMID 32780723]; DHX9 (BioGRID) [PMID 32780723]; DKC1 (BioGRID) [PMID 32780723]; DLD (BioGRID) [PMID 32780723]; DLG1 (BioGRID) [PMID 32780723].
NUPR1 interacts with DLST (BioGRID) [PMID 32780723]; DNAJA2 (BioGRID) [PMID 32780723]; DNAJB6 (BioGRID) [PMID 32780723]; DNAJB7 (BioGRID) [PMID 32780723]; DNTTIP2 (BioGRID) [PMID 32780723]; DOCK7 (BioGRID) [PMID 32780723]; DSG2 (BioGRID) [PMID 32780723]; DST (BioGRID) [PMID 32780723]; DYNLL1 (BioGRID) [PMID 32780723]; DYNLL2 (BioGRID) [PMID 32780723]; E2F4 (BIND) [PMID 11799067, 15525513, 15782160]; EBNA1BP2 (BioGRID) [PMID 32780723]; EED (BioGRID) [PMID 32780723]; EFHD2 (BioGRID) [PMID 32780723]; EFR3A (BioGRID) [PMID 32780723]; EFTUD2 (BioGRID) [PMID 32780723]; EGFR (BioGRID) [PMID 32780723]; EIF1AX (BioGRID) [PMID 32780723]; EIF2AK2 (BioGRID) [PMID 32780723]; EIF2S1 (BioGRID) [PMID 32780723]; EIF2S2 (BioGRID) [PMID 32780723]; EIF2S3 (BioGRID) [PMID 32780723]; EIF3A (BioGRID) [PMID 32780723]; EIF3C (BioGRID) [PMID 32780723]; EIF3D (BioGRID) [PMID 32780723].
NUPR1 interacts with EIF3E (BioGRID) [PMID 32780723]; EIF4A1 (BioGRID) [PMID 32780723]; EIF4A2 (BioGRID) [PMID 32780723]; EIF4A3 (BioGRID) [PMID 32780723]; EIF4G1 (BioGRID) [PMID 32780723]; EIF5B (BioGRID) [PMID 32780723]; EIF6 (BioGRID) [PMID 32780723]; ELAVL1 (BioGRID) [PMID 32780723]; EMG1 (BioGRID) [PMID 32780723]; EMP3 (BioGRID) [PMID 32780723]; EP300 (BIND/BioGRID/HPRD) [PMID 11940591]; EPB41L2 (BioGRID) [PMID 32780723]; EPHA2 (BioGRID) [PMID 32780723]; EPS8 (BioGRID) [PMID 32780723]; ERBIN (BioGRID) [PMID 32780723]; ERCC3 (BioGRID) [PMID 32780723]; ERLIN2 (BioGRID) [PMID 32780723]; ESR1 (BIND) [PMID 15345050]; EZR (BioGRID) [PMID 32780723]; F2 (BioGRID) [PMID 32780723]; F5 (BioGRID) [PMID 32780723]; FARP1 (BioGRID) [PMID 32780723]; FBL (BioGRID) [PMID 32780723]; FLG2 (BioGRID) [PMID 32780723]; FLII (BioGRID) [PMID 32780723].
NUPR1 interacts with FLNA (BioGRID) [PMID 32780723]; FLNB (BioGRID) [PMID 32780723]; FLOT1 (BioGRID) [PMID 32780723]; FLOT2 (BioGRID) [PMID 32780723]; FMNL2 (BioGRID) [PMID 32780723]; FMR1 (BioGRID) [PMID 32780723]; FUS (IntAct/DIP/BioGRID) [PMID 16478804, 19650074, 32780723]; FXR1 (BioGRID) [PMID 32780723]; FXR2 (BioGRID) [PMID 32780723]; GAR1 (BioGRID) [PMID 32780723]; GART (BioGRID) [PMID 32780723]; GIPC1 (BioGRID) [PMID 32780723]; GJC1 (BioGRID) [PMID 32780723]; GLB1 (BioGRID) [PMID 32780723]; GNA11 (BioGRID) [PMID 32780723]; GNAI2 (BioGRID) [PMID 32780723]; GNAI3 (BioGRID) [PMID 32780723]; GNAS (BioGRID) [PMID 32780723]; GNB1 (BioGRID) [PMID 32780723]; GNB2 (BioGRID) [PMID 32780723]; GNG12 (BioGRID) [PMID 32780723]; GNG5 (BioGRID) [PMID 32780723]; GOLGA7 (BioGRID) [PMID 32780723]; GPC1 (BioGRID) [PMID 32780723]; GPRC5A (BioGRID) [PMID 32780723].
NUPR1 interacts with GRWD1 (BioGRID) [PMID 32780723]; GSN (BioGRID) [PMID 32780723]; GTF2H2 (BioGRID) [PMID 32780723]; GTPBP4 (BioGRID) [PMID 32780723]; H1-0 (BioGRID) [PMID 32780723]; H1-2 (BioGRID) [PMID 32780723]; H1-3 (BioGRID) [PMID 32780723]; H1-4 (BioGRID) [PMID 32780723]; H1-5 (BioGRID) [PMID 32780723]; H2AC12 (BioGRID) [PMID 32780723]; H2AC21 (BioGRID) [PMID 32780723]; H2AC6 (BioGRID) [PMID 32780723]; H2AX (BioGRID) [PMID 32780723]; H2AZ1 (BioGRID) [PMID 32780723]; H2BC11 (BioGRID) [PMID 32780723]; H2BC12 (BioGRID) [PMID 32780723]; H3-4 (BIND) [PMID 16025112]; H3C1 (BioGRID) [PMID 32780723]; H3C10 (BioGRID) [PMID 32780723]; H3C11 (BioGRID) [PMID 32780723]; H3C12 (BioGRID) [PMID 32780723]; H3C2 (BioGRID) [PMID 32780723]; H3C3 (BioGRID) [PMID 32780723]; H3C4 (BioGRID) [PMID 32780723]; H3C6 (BioGRID) [PMID 32780723].
NUPR1 interacts with H3C7 (BioGRID) [PMID 32780723]; H3C8 (BioGRID) [PMID 32780723]; H4C1 (BioGRID) [PMID 32780723]; H4C11 (BioGRID) [PMID 32780723]; H4C12 (BioGRID) [PMID 32780723]; H4C13 (BioGRID) [PMID 32780723]; H4C14 (BioGRID) [PMID 32780723]; H4C15 (BioGRID) [PMID 32780723]; H4C16 (BioGRID) [PMID 32780723]; H4C2 (BioGRID) [PMID 32780723]; H4C3 (BioGRID) [PMID 32780723]; H4C4 (BioGRID) [PMID 32780723]; H4C5 (BioGRID) [PMID 32780723]; H4C6 (BioGRID) [PMID 32780723]; H4C8 (BioGRID) [PMID 32780723]; H4C9 (BioGRID) [PMID 32780723]; HADHA (BioGRID) [PMID 32780723]; HADHB (BioGRID) [PMID 32780723]; HDAC1 (BioGRID) [PMID 32780723]; HDAC2 (BioGRID) [PMID 32780723]; HDGFL2 (BioGRID) [PMID 32780723]; HEATR1 (BioGRID) [PMID 32780723]; HIP1 (BioGRID) [PMID 32780723]; HNRNPA0 (BioGRID) [PMID 32780723]; HNRNPA1 (BioGRID) [PMID 32780723].
NUPR1 interacts with HNRNPA2B1 (BioGRID) [PMID 32780723]; HNRNPA3 (BioGRID) [PMID 32780723]; HNRNPAB (BioGRID) [PMID 32780723]; HNRNPC (BioGRID) [PMID 32780723]; HNRNPDL (BioGRID) [PMID 32780723]; HNRNPF (BioGRID) [PMID 32780723]; HNRNPH1 (BioGRID) [PMID 32780723]; HNRNPH2 (BioGRID) [PMID 32780723]; HNRNPH3 (BioGRID) [PMID 32780723]; HNRNPL (BioGRID) [PMID 32780723]; HNRNPM (BioGRID) [PMID 32780723]; HNRNPR (BioGRID) [PMID 32780723]; HNRNPUL1 (BioGRID) [PMID 32780723]; HNRNPUL2 (BioGRID) [PMID 32780723]; HP1BP3 (BioGRID) [PMID 32780723]; IK (BioGRID) [PMID 32780723]; ILF3 (BioGRID) [PMID 32780723]; IMMT (BioGRID) [PMID 32780723]; IMPDH2 (BioGRID) [PMID 32780723]; INF2 (BioGRID) [PMID 32780723]; IQGAP1 (BioGRID) [PMID 32780723]; IST1 (BioGRID) [PMID 32780723]; ITPR3 (BioGRID) [PMID 32780723]; ITPRID2 (BioGRID) [PMID 32780723]; IWS1 (BioGRID) [PMID 32780723].
NUPR1 interacts with JUN (BIND) [PMID 15546613]; KAT7 (BioGRID) [PMID 32780723]; KDM2A (BioGRID) [PMID 32780723]; KIAA1671 (BioGRID) [PMID 32780723]; KIF14 (BioGRID) [PMID 32780723]; KIF21B (BioGRID) [PMID 32780723]; KIF22 (BioGRID) [PMID 32780723]; KIF23 (BioGRID) [PMID 32780723]; KIF2A (BioGRID) [PMID 32780723]; KIF4A (BioGRID) [PMID 32780723]; KIF5C (BioGRID) [PMID 32780723]; KIRREL1 (BioGRID) [PMID 32780723]; KNSTRN (IntAct/DIP/BioGRID) [PMID 16478804, 19650074]; KPNA1 (BioGRID) [PMID 32780723]; KPNA2 (BioGRID) [PMID 32780723]; KPNA3 (BioGRID) [PMID 32780723]; KPNA4 (BioGRID) [PMID 32780723]; KPNA6 (BioGRID) [PMID 32780723]; KRT12 (BioGRID) [PMID 32780723]; KRT18 (BioGRID) [PMID 32780723]; KRT19 (BioGRID) [PMID 32780723]; KRT38 (BioGRID) [PMID 32780723]; KRT6A (BioGRID) [PMID 32780723]; KRT8 (BioGRID) [PMID 32780723]; KRT80 (BioGRID) [PMID 32780723].
NUPR1 interacts with LASP1 (BioGRID) [PMID 32780723]; LGALS8 (BioGRID) [PMID 32780723]; LIG3 (BioGRID) [PMID 32780723]; LIMA1 (BioGRID) [PMID 32780723]; LMNA (BioGRID) [PMID 32780723]; LMNB1 (BioGRID) [PMID 32780723]; LMNB2 (BioGRID) [PMID 32780723]; LRRFIP1 (BioGRID) [PMID 32780723]; LRWD1 (BioGRID) [PMID 32780723]; LSM2 (BioGRID) [PMID 32780723]; LSM6 (BioGRID) [PMID 32780723]; LSM7 (BioGRID) [PMID 32780723]; LSM8 (BioGRID) [PMID 32780723]; LUZP1 (BioGRID) [PMID 32780723]; LYAR (BioGRID) [PMID 32780723]; LYN (BioGRID) [PMID 32780723]; MACF1 (BioGRID) [PMID 32780723]; MACROH2A1 (BioGRID) [PMID 32780723]; MACROH2A2 (BioGRID) [PMID 32780723]; MAGOHB (BioGRID) [PMID 32780723]; MAK16 (BioGRID) [PMID 32780723]; MAPRE1 (IntAct/DIP/BioGRID) [PMID 16478804, 19650074]; MATR3 (BioGRID) [PMID 32780723]; MCM3 (BioGRID) [PMID 32780723]; MCM5 (BioGRID) [PMID 32780723].
NUPR1 interacts with MDC1 (BioGRID) [PMID 32780723]; MELTF (BioGRID) [PMID 32780723]; MEN1 (BioGRID) [PMID 32780723]; METAP1 (BioGRID) [PMID 32780723]; MFAP1 (BioGRID) [PMID 32780723]; MFGE8 (BioGRID) [PMID 32780723]; MISP (BioGRID) [PMID 32780723]; MITD1 (BioGRID) [PMID 32780723]; MKI67 (BioGRID) [PMID 32780723]; MORF4L1 (BioGRID) [PMID 19650074]; MPHOSPH6 (IntAct/DIP/BioGRID) [PMID 16478804, 19650074]; MPRIP (BioGRID) [PMID 32780723]; MRE11 (BioGRID) [PMID 32780723]; MRM3 (BioGRID) [PMID 32780723]; MRTO4 (BioGRID) [PMID 32780723]; MSH2 (BioGRID) [PMID 32780723]; MSH3 (BioGRID) [PMID 32780723]; MSL1 (IntAct/DIP/BioGRID) [PMID 16478804, 19650074, 24205110]; MSN (BioGRID) [PMID 32780723]; MTREX (BioGRID) [PMID 32780723]; MYADM (BioGRID) [PMID 32780723]; MYBBP1A (BioGRID) [PMID 32780723]; MYH10 (BioGRID) [PMID 32780723]; MYH9 (BioGRID) [PMID 32780723]; MYL12A (BioGRID) [PMID 32780723].
NUPR1 interacts with MYL6 (BioGRID) [PMID 32780723]; MYO18A (BioGRID) [PMID 32780723]; MYO1C (BioGRID) [PMID 32780723]; MYO5A (BioGRID) [PMID 32780723]; MYO6 (BioGRID) [PMID 32780723]; MYOD1 (BioGRID) [PMID 19723804]; MYOF (BioGRID) [PMID 32780723]; NACA (IntAct/DIP/BioGRID) [PMID 16478804, 19650074, 32780723]; NAT10 (BioGRID) [PMID 32780723]; NCBP1 (BioGRID) [PMID 32780723]; NCBP3 (BioGRID) [PMID 32780723]; NES (BioGRID) [PMID 32780723]; NF2 (BioGRID) [PMID 32780723]; NFYC (BioGRID) [PMID 32780723]; NHEJ1 (BioGRID) [PMID 32780723]; NHP2 (BioGRID) [PMID 32780723]; NIP7 (BioGRID) [PMID 32780723]; NMNAT1 (BioGRID) [PMID 32780723]; NOC2L (BioGRID) [PMID 32780723]; NOL11 (BioGRID) [PMID 32780723]; NOLC1 (BioGRID) [PMID 32780723]; NONO (IntAct/DIP/BioGRID) [PMID 16478804, 19650074, 32780723]; NOP2 (BioGRID) [PMID 32780723]; NOP56 (BioGRID) [PMID 32780723]; NOP58 (BioGRID) [PMID 32780723].
NUPR1 interacts with NOS1AP (BioGRID) [PMID 32780723]; NOSIP (BioGRID) [PMID 32780723]; NPM1 (BioGRID) [PMID 32780723]; NPY5R (IntAct/BioGRID) [PMID 21988832]; NSA2 (BioGRID) [PMID 32780723]; NSF (BioGRID) [PMID 32780723]; NSUN2 (BioGRID) [PMID 32780723]; NT5E (BioGRID) [PMID 32780723]; NUFIP2 (BioGRID) [PMID 32780723]; NUMA1 (BioGRID) [PMID 32780723]; NUP107 (BioGRID) [PMID 32780723]; NUP133 (BioGRID) [PMID 32780723]; NUP155 (BioGRID) [PMID 32780723]; NUP160 (BioGRID) [PMID 32780723]; NUP188 (BioGRID) [PMID 32780723]; NUP205 (BioGRID) [PMID 32780723]; NUP214 (BioGRID) [PMID 32780723]; NUP35 (BioGRID) [PMID 32780723]; NUP37 (BioGRID) [PMID 32780723]; NUP43 (BioGRID) [PMID 32780723]; NUP54 (BioGRID) [PMID 32780723]; NUP58 (BioGRID) [PMID 32780723]; NUP62 (BioGRID) [PMID 32780723]; NUP85 (BioGRID) [PMID 32780723]; NUP88 (BioGRID) [PMID 32780723].
NUPR1 interacts with NUP93 (BioGRID) [PMID 32780723]; NUP98 (BioGRID) [PMID 32780723]; NVL (BioGRID) [PMID 32780723]; OGDH (BioGRID) [PMID 32780723]; ORC3 (BioGRID) [PMID 32780723]; ORC5 (BioGRID) [PMID 32780723]; P3H1 (BioGRID) [PMID 32780723]; PA2G4 (BioGRID) [PMID 32780723]; PABPC1 (BioGRID) [PMID 32780723]; PACSIN3 (BioGRID) [PMID 32780723]; PAF1 (BioGRID) [PMID 32780723]; PAK1IP1 (BioGRID) [PMID 32780723]; PALM (BioGRID) [PMID 32780723]; PARP1 (BioGRID) [PMID 32780723]; PAXIP1 (BIND/HPRD) [PMID 11940591]; PCBP2 (BioGRID) [PMID 32780723]; PCBP3 (BioGRID) [PMID 32780723]; PCID2 (BioGRID) [PMID 32780723]; PCM1 (BioGRID) [PMID 32780723]; PCNA (BioGRID) [PMID 32780723]; PDHA1 (BioGRID) [PMID 32780723]; PDS5B (BioGRID) [PMID 32780723]; PER1 (IntAct) [PMID 32814053]; PES1 (BioGRID) [PMID 32780723]; PFKFB3 (BioGRID) [PMID 32780723].
NUPR1 interacts with PFKL (BioGRID) [PMID 32780723]; PGAM5 (BioGRID) [PMID 32780723]; PHF5A (BioGRID) [PMID 32780723]; PHF6 (BioGRID) [PMID 32780723]; PHLDB2 (BioGRID) [PMID 32780723]; PI4KA (BioGRID) [PMID 32780723]; PIK3C2A (BioGRID) [PMID 32780723]; PLD2 (BioGRID) [PMID 32780723]; PLEC (BioGRID) [PMID 32780723]; PLOD1 (BioGRID) [PMID 32780723]; PLOD3 (BioGRID) [PMID 32780723]; PLRG1 (BioGRID) [PMID 32780723]; PLS1 (BioGRID) [PMID 32780723]; PLS3 (BioGRID) [PMID 32780723]; PML (BioGRID) [PMID 32780723]; PNKP (BioGRID) [PMID 32780723]; PNN (BioGRID) [PMID 32780723]; POLB (BioGRID) [PMID 32780723]; POLDIP3 (BioGRID) [PMID 32780723]; POLR1A (BioGRID) [PMID 32780723]; POLR1B (BioGRID) [PMID 32780723]; POLR1C (BioGRID) [PMID 32780723]; POLR1F (BioGRID) [PMID 32780723]; POLR2A (BIND) [PMID 15899964]; POLR2E (BioGRID) [PMID 32780723].
NUPR1 interacts with POLR2H (BioGRID) [PMID 32780723]; POTEE (BioGRID) [PMID 32780723]; POTEJ (BioGRID) [PMID 32780723]; PPIB (BioGRID) [PMID 32780723]; PPIG (BioGRID) [PMID 32780723]; PPIH (BioGRID) [PMID 32780723]; PPM1B (BioGRID) [PMID 32780723]; PPP1CA (BioGRID) [PMID 32780723]; PPP1CB (BioGRID) [PMID 32780723]; PPP1CC (BioGRID) [PMID 32780723]; PPP1R12A (BioGRID) [PMID 32780723]; PPP1R18 (BioGRID) [PMID 32780723]; PPP1R8 (BioGRID) [PMID 32780723]; PPP1R9B (BioGRID) [PMID 32780723]; PPWD1 (BioGRID) [PMID 32780723]; PRC1 (BioGRID) [PMID 32780723]; PRKDC (BioGRID) [PMID 32780723]; PRNP (BioGRID) [PMID 32780723]; PRP4K (BioGRID) [PMID 32780723]; PRPF19 (BioGRID) [PMID 32780723]; PRPF3 (BioGRID) [PMID 32780723]; PRPF38A (BioGRID) [PMID 32780723]; PRPF4 (BioGRID) [PMID 32780723]; PRPF40A (BioGRID) [PMID 32780723]; PRPF6 (BioGRID) [PMID 32780723].
NUPR1 interacts with PRPF8 (BioGRID) [PMID 32780723]; PRPS2 (BioGRID) [PMID 32780723]; PSMB1 (BioGRID) [PMID 32780723]; PSMC3 (BioGRID) [PMID 32780723]; PSMC4 (BioGRID) [PMID 32780723]; PSMC5 (BioGRID) [PMID 32780723]; PSMD13 (BioGRID) [PMID 32780723]; PSMD4 (IntAct/DIP/BioGRID) [PMID 16478804, 19650074, 32780723]; PTMA (IntAct/DIP/BioGRID) [PMID 16478804, 19650074]; PWP1 (BioGRID) [PMID 32780723]; RACGAP1 (BioGRID) [PMID 32780723]; RACK1 (BioGRID) [PMID 32780723]; RAE1 (BioGRID) [PMID 32780723]; RALY (BioGRID) [PMID 32780723]; RAN (IntAct/DIP/BioGRID) [PMID 16478804, 19650074, 32780723]; RANBP1 (IntAct/DIP/BioGRID) [PMID 16478804, 19650074]; RANBP2 (BioGRID) [PMID 32780723]; RANGAP1 (BioGRID) [PMID 32780723]; RAP2B (BioGRID) [PMID 32780723]; RARA (BioGRID) [PMID 32780723]; RBBP4 (BioGRID) [PMID 32780723]; RBBP7 (BioGRID) [PMID 32780723]; RBL2 (BIND) [PMID 15525513]; RBM10 (BioGRID) [PMID 32780723]; RBM12B (BioGRID) [PMID 32780723].
NUPR1 interacts with RBM14 (BioGRID) [PMID 32780723]; RBM15 (BioGRID) [PMID 32780723]; RBM25 (BioGRID) [PMID 32780723]; RBM4 (BioGRID) [PMID 32780723]; RBM8A (BioGRID) [PMID 32780723]; RBMX (BioGRID) [PMID 32780723]; RCC1 (BioGRID) [PMID 32780723]; RCC2 (BioGRID) [PMID 32780723]; RDX (BioGRID) [PMID 32780723]; RECQL (BioGRID) [PMID 32780723]; RET (BioGRID) [PMID 32780723]; RFC2 (BioGRID) [PMID 32780723]; RFC5 (BioGRID) [PMID 32780723]; RFLNB (BioGRID) [PMID 32780723]; RNASEH1 (BioGRID) [PMID 32780723]; RNF2 (BioGRID) [PMID 28720707]; RNH1 (BioGRID) [PMID 32780723]; RNPS1 (BioGRID) [PMID 32780723]; RP2 (BioGRID) [PMID 32780723]; RPA1 (BioGRID) [PMID 32780723]; RPA2 (BioGRID) [PMID 32780723]; RPA3 (BioGRID) [PMID 32780723]; RPL41 (IntAct/DIP/BioGRID) [PMID 16478804, 19650074]; RPL5 (BioGRID) [PMID 32780723]; RPRD1B (BioGRID) [PMID 32780723].
NUPR1 interacts with RPS17 (BioGRID) [PMID 32780723]; RPS23 (BioGRID) [PMID 32780723]; RPS27A (BioGRID) [PMID 32780723]; RPSA (BioGRID) [PMID 32780723]; RRAGC (BioGRID) [PMID 32780723]; RRP1 (BioGRID) [PMID 32780723]; RRP1B (BioGRID) [PMID 32780723]; RRP9 (BioGRID) [PMID 32780723]; RSL1D1 (BioGRID) [PMID 32780723]; RSPRY1 (BioGRID) [PMID 32780723]; RTCB (BioGRID) [PMID 32780723]; RUVBL1 (BioGRID) [PMID 32780723]; RUVBL2 (BioGRID) [PMID 32780723]; SAFB (BioGRID) [PMID 32780723]; SAFB2 (BioGRID) [PMID 32780723]; SAP18 (BioGRID) [PMID 32780723]; SARNP (BioGRID) [PMID 32780723]; SART1 (BioGRID) [PMID 32780723]; SCRIB (BioGRID) [PMID 32780723]; SDCBP (BioGRID) [PMID 32780723]; SEC11A (IntAct/DIP/BioGRID) [PMID 16478804, 19650074]; SEC13 (BioGRID) [PMID 32780723]; SEH1L (BioGRID) [PMID 32780723]; SEMG1 (IntAct/BioGRID) [PMID 28514442, 33961781]; SEMG2 (IntAct/BioGRID) [PMID 28514442, 33961781].
NUPR1 interacts with SEPTIN10 (BioGRID) [PMID 32780723]; SEPTIN2 (BioGRID) [PMID 32780723]; SEPTIN7 (BioGRID) [PMID 32780723]; SEPTIN9 (BioGRID) [PMID 32780723]; SERPINC1 (BioGRID) [PMID 32780723]; SET (IntAct/BioGRID) [PMID 21988832]; SF1 (BioGRID) [PMID 32780723]; SF3B1 (BioGRID) [PMID 32780723]; SF3B4 (BioGRID) [PMID 32780723]; SF3B6 (BioGRID) [PMID 32780723]; SFPQ (BioGRID) [PMID 32780723]; SH3BGRL3 (BioGRID) [PMID 32780723]; SIPA1L3 (BioGRID) [PMID 32780723]; SKP1 (BioGRID) [PMID 32780723]; SLC25A6 (BioGRID) [PMID 32780723]; SMARCA1 (BioGRID) [PMID 32780723]; SMARCA5 (BioGRID) [PMID 32780723]; SMC3 (BioGRID) [PMID 32780723]; SMCHD1 (BioGRID) [PMID 32780723]; SMU1 (BioGRID) [PMID 32780723]; SND1 (BioGRID) [PMID 32780723]; SNRNP200 (BioGRID) [PMID 32780723]; SNRNP40 (BioGRID) [PMID 32780723]; SNRNP70 (BioGRID) [PMID 32780723]; SNRPA (BioGRID) [PMID 32780723].
NUPR1 interacts with SNRPB (BioGRID) [PMID 32780723]; SNRPB2 (BioGRID) [PMID 32780723]; SNRPC (BioGRID) [PMID 32780723]; SNRPD1 (BioGRID) [PMID 32780723]; SNRPD3 (BioGRID) [PMID 32780723]; SNRPE (BioGRID) [PMID 32780723]; SNRPF (BioGRID) [PMID 32780723]; SNTB2 (BioGRID) [PMID 32780723]; SNU13 (BioGRID) [PMID 32780723]; SP1 (BIND) [PMID 3040262]; SPECC1 (BioGRID) [PMID 32780723]; SPECC1L (BioGRID) [PMID 32780723]; SPTAN1 (BioGRID) [PMID 32780723]; SPTBN1 (BioGRID) [PMID 32780723]; SQSTM1 (BioGRID) [PMID 32780723]; SRGAP2 (BioGRID) [PMID 32780723]; SRP14 (BioGRID) [PMID 32780723]; SRP9 (BioGRID) [PMID 32780723]; SRPK1 (BioGRID) [PMID 32780723]; SRRM1 (BioGRID) [PMID 32780723]; SRRM2 (BioGRID) [PMID 32780723]; SRRT (BioGRID) [PMID 32780723]; SRSF1 (BioGRID) [PMID 32780723]; SRSF10 (BioGRID) [PMID 32780723]; SRSF11 (BioGRID) [PMID 32780723].
NUPR1 interacts with SRSF4 (BioGRID) [PMID 32780723]; SRSF5 (BioGRID) [PMID 32780723]; SRSF6 (BioGRID) [PMID 32780723]; SRSF7 (BioGRID) [PMID 32780723]; SRSF9 (BioGRID) [PMID 32780723]; SSBP1 (BioGRID) [PMID 32780723]; SSH2 (BioGRID) [PMID 32780723]; STRAP (BioGRID) [PMID 32780723]; STX18 (IntAct/DIP/BioGRID) [PMID 16478804, 19650074]; SUMO1 (BioGRID) [PMID 32780723]; SUMO2 (BioGRID) [PMID 32780723]; SUPT16H (BioGRID) [PMID 32780723]; SUPT5H (BioGRID) [PMID 32780723]; SVIL (BioGRID) [PMID 32780723]; SYNCRIP (IntAct/DIP/BioGRID) [PMID 16478804, 19650074]; TAF1 (BIND) [PMID 15899964, 15988478]; TBL3 (BioGRID) [PMID 32780723]; TCERG1 (BioGRID) [PMID 32780723]; TFAM (BioGRID) [PMID 32780723]; TFAP2A (BIND) [PMID 3040262]; TFCP2 (BioGRID) [PMID 32780723]; TFPI (BioGRID) [PMID 32780723]; TFRC (BioGRID) [PMID 32780723]; TGM2 (BioGRID) [PMID 32780723]; THOC1 (BioGRID) [PMID 32780723].
NUPR1 interacts with THOC2 (BioGRID) [PMID 32780723]; THOC3 (BioGRID) [PMID 32780723]; THOC5 (BioGRID) [PMID 32780723]; THRAP3 (BioGRID) [PMID 32780723]; TIAL1 (BioGRID) [PMID 32780723]; TJP1 (BioGRID) [PMID 32780723]; TMOD3 (BioGRID) [PMID 32780723]; TMPO (BioGRID) [PMID 32780723]; TNKS1BP1 (BioGRID) [PMID 32780723]; TOP1 (BioGRID) [PMID 32780723]; TOP2A (BioGRID) [PMID 32780723]; TOP2B (BioGRID) [PMID 32780723]; TP53 (BioGRID) [PMID 32780723]; TPR (BioGRID) [PMID 32780723]; TPRN (BioGRID) [PMID 32780723]; TRA2A (BioGRID) [PMID 32780723]; TRA2B (BioGRID) [PMID 32780723]; TRIM25 (BioGRID) [PMID 32780723]; TRIM28 (BioGRID) [PMID 32780723]; TRIP12 (BioGRID) [PMID 32780723]; TUBB3 (BioGRID) [PMID 32780723]; TWF1 (BioGRID) [PMID 32780723]; TWF2 (BioGRID) [PMID 32780723]; TXNDC5 (BioGRID) [PMID 32780723]; TXNL1 (BioGRID) [PMID 32780723].
NUPR1 interacts with U2AF1 (BioGRID) [PMID 32780723]; U2AF2 (BioGRID) [PMID 32780723]; U2SURP (BioGRID) [PMID 32780723]; UACA (BioGRID) [PMID 32780723]; UBE2I (BioGRID) [PMID 32780723]; UBP1 (BioGRID) [PMID 32780723]; UBTD1 (BioGRID) [PMID 32780723]; UBTF (BioGRID) [PMID 32780723]; UGGT1 (BioGRID) [PMID 32780723]; UHRF1 (BioGRID) [PMID 32780723]; UPF1 (BioGRID) [PMID 32780723]; USP10 (BioGRID) [PMID 32780723]; USP39 (BioGRID) [PMID 32780723]; USP6NL (BioGRID) [PMID 32780723]; USP7 (BioGRID) [PMID 32780723]; UTP15 (BioGRID) [PMID 32780723]; UTP25 (BioGRID) [PMID 32780723]; UTP4 (BioGRID) [PMID 32780723]; UTP6 (BioGRID) [PMID 32780723]; VASP (BioGRID) [PMID 32780723]; VCP (BioGRID) [PMID 32780723]; VIM (BioGRID) [PMID 32780723]; VRK1 (BioGRID) [PMID 32780723]; WBP11 (BioGRID) [PMID 32780723]; WDR1 (BioGRID) [PMID 32780723].
NUPR1 interacts with WDR3 (BioGRID) [PMID 32780723]; WDR36 (BioGRID) [PMID 32780723]; WDR43 (BioGRID) [PMID 32780723]; WDR5 (BioGRID) [PMID 32780723]; WDR55 (BioGRID) [PMID 32780723]; WDR75 (BioGRID) [PMID 32780723]; XRCC1 (BioGRID) [PMID 32780723]; XRCC5 (BioGRID) [PMID 32780723]; XRCC6 (BioGRID) [PMID 32780723]; XRN2 (BioGRID) [PMID 32780723]; YBX1 (BIND) [PMID 15750632]; YBX3 (BioGRID) [PMID 32780723]; YES1 (BioGRID) [PMID 32780723]; YLPM1 (BioGRID) [PMID 32780723]; YWHAB (BioGRID) [PMID 32780723]; YWHAE (BioGRID) [PMID 32780723]; ZC3H18 (BioGRID) [PMID 32780723]; ZC3HAV1 (BioGRID) [PMID 32780723]; ZDHHC5 (BioGRID) [PMID 32780723]; ZEB1 (BIND) [PMID 15674322]; ZFR (BioGRID) [PMID 32780723]; ZNF207 (BioGRID) [PMID 32780723]; ZNF326 (BioGRID) [PMID 32780723]; ZRANB1 (BioGRID) [PMID 35944360].